Organism: Mus musculus
Source: Alliance of Genome Resources disease annotations
Evidence codes: IEA electronic annotation

Associated genes (1):
- Epo (erythropoietin): implicated via orthology, IEA based on EPO (Hsa)

Disease: familial erythrocytosis 5
A primary polycythemia characterized by autosomal dominant inheritance that has material basis in heterozygous mutation in the EPO gene on chromosome 7q21.
Identifier: DOID:0080290
Synonyms: ECYT5
Parent terms: is a autosomal dominant disease; is a primary polycythemia
